Organism: Xenopus tropicalis
Source: Alliance of Genome Resources disease annotations
Evidence codes: IEA electronic annotation

Associated genes (1):
- nipa1 (NIPA magnesium transporter 1): implicated via orthology, IEA based on NIPA1 (Hsa)

Disease: hereditary spastic paraplegia 6
A hereditary spastic paraplegia that is usually characterized by rapidly progressive and severe spastic paraplegia and has material basis in mutation in the NIPA1 gene on chromosome 15q11.2.
Identifier: DOID:0110811
Synonyms: autosomal dominant familial spastic paraplegia type 3; autosomal dominant spastic paraplegia 6; autosomal dominant spastic paraplegia type 6; familial spastic paraplegia, autosomal dominant 3; FSP3; NIPA1-related condition
Parent terms: is a autosomal dominant disease; is a hereditary spastic paraplegia
